GO term: histone H4K12ac reader activity
Species: Aspergillus nidulans FGSC A4
Database: Gene Ontology annotations
Description: A histone reader that recognizes a histone H4 acetylated at lysine 12.
Identifier: GO:0140011
Parent terms: is a histone H4 reader activity
Aspect: molecular function
Evidence codes: IEA electronic annotation

Genes annotated directly (1):
- gcnE (histone acetyltransferase GCN5): enables, IEA
